CPXCR1 (CPX chromosome region candidate 1)
Homo sapiens, ChEA3 tissue library, endocrine glands

Content: genes co-expressed with the factor in samples of this tissue

Co-expressed genes (300):
AL139333.1, AC079907.1, RP11-382N13.6, TUBB4BP6, ABHD17AP9, EEF1A1P37, PRR13P7, AC090453.1, MYO5BP3, AC003958.6, RPS15AP27, NIPA2P5, RPL37P3, RP11-298E10.1, RP5-1068B5.1, TRIM60P5Y, RP11-481A20.8, CTD-3051L14.13, OR1M1, OR4G3P, RP11-107C10.1, RP11-89C3.2, OR2T10, NDUFA5P12, RP11-702F3.2,
IGKV2-38, AC012493.1, RP11-156J23.1, RP11-760D2.4, AC013467.1, RP11-702L6.1, RP11-368P15.1, IGHVII-46-1, AC114755.5, RPL7AP69, OR5J1P, RP11-790I12.6, MTCYBP13, VN1R38P, PHB1P14, LL22NC03-30E12.10, SUPT4H1P2, RP11-715G15.2, KRTAP9-1, RP1-298M8.1, YWHAEP4, RP11-88H1.1, ST6GALNAC2P1, RP11-265G8.3, RP11-302F12.4,
RPL12P50, OR52Z1, MRPS18CP4, RP11-344N17.11, VN1R79P, AC139085.2, RP11-644F5.17, RP11-81H14.4, PDCL2P2, IGLJ6, MRPS17P9, IGLVI-42, TRAV11, RP11-23A22.1, OR4X1, AC016724.6, B4GALNT2P1, OR4A7P, UBL5P3, USP9YP26, RP11-829H16.1, TRIM60P9Y, IGHVII-30-1, LSM6P2, RP11-111G20.3,
ATP5MGP7, C1DP3, CBX1P5, DPH3P2, GLUD1P5, RP11-432M8.11, SURF6P1, MED13P1, OR7E130P, RP1-321E8.4, RP11-539E17.3, AF003529.2, RP11-480G7.3, CTD-3073N11.5, RP11-359P18.2, RP4-630C24.1, AC016694.2, PRYP1, RP11-510N19.2, OR4S1, RP1-20N18.10, AC005609.2, DEFB108D, OR5AC2, PAXBP1P1,
PGAM1P13, RCC2P2, RP1-300I2.3, RP11-167H9.1, RP11-350G8.4, RP11-402G3.6, RP11-402P6.6, RP11-432M8.14, RP13-34L8.7, RP13-359K18.1, SLC2A13P1, FTLP18, RP11-841C19.4, AC132479.4, DEFA9P, DEFB133, FAM8A3P, MGAT2P1, RP11-489M13.2, RP11-989E6.1, RPL39P25, WARS2P1, RP11-377K22.2, KRTAP19-4, OR4C50P,
ABC12-47043100G14.2, ABC8-43014700C16.1, ABHD17AP7, AC005042.1, AC005626.3, AC005794.1, AC006070.12, AC006133.3, AC006160.8, AC006328.1, AC006335.10, AC006335.6, AC006366.3, AC006390.4, AC006445.1, AC006499.9, AC006989.2, AC007115.3, AC007322.1, AC007322.5, AC007322.7, AC007742.3, AC007967.2, AC007967.4, AC008622.1,
AC008641.1, AC008834.2, AC009121.1, LINC03052, AC009491.2, AC009892.2, AC009947.2, AC009963.4, AC009969.1, AC010086.5, AC010141.6, AC010141.8, AC010154.2, AC010492.4, AC010518.2, AC010518.3, AC011380.1, AC012005.2, AC012306.2, AC012363.1, AC015818.6, AC016734.1, AC017019.1, AC018902.1, AC022210.1,
AC026449.1, AC055866.1, AC063956.1, AC063956.2, AC069499.1, AC073130.2, AC078974.2, AC087499.8, AC087651.1, AC087651.2, AC091304.1, AC092601.1, AC092628.3, AC097463.2, AC098784.1, AC103563.6, AC104581.1, AC105009.1, AC114755.2, AC126407.1, AC127391.3, AC133104.2, AC137675.1, AF196972.10, AF228730.5,
AF254982.2, AL049872.1, AL133475.1, AL135842.1, AL138751.1, AL158839.1, AL162426.1, AL353997.11, AL356135.1, AL645922.1, AP000457.2, AP000567.27, AP001506.1, AP001888.1, AP006294.2, BPY2, BPY2B, BPY2C, BPY2DP, BTG4P1, BX682235.1, CCND3P2, CDRT15P2, CDY10P, CDY15P,
CDY17P, CDY18P, CDY19P, CDY1B, CDY20P, CDY22P, CDY2B, CDY3P, CDY5P, CDY8P, CDY9P, CH17-184J24.2, CH17-184J24.3, CH17-184J24.4, CH17-184J24.5, CH17-220P3.1, CH17-220P3.2, CH17-220P3.3, CH17-223I5.10, CH17-223I5.7, COL11A2P1, COX5BP8, CR753845.1, CR759815.1, CR847794.1,
CRIP1P1, CRYGGP, CST12P, CST2P1, CST9LP1, CT476828.1, CT476828.10, CT476828.12, CT476828.13, CT476828.14, CT476828.15, CT476828.16, CT476828.17, CT476828.18, CT476828.19, CT476828.2, CT476828.23, CT476828.24, CT476828.25, CT476828.3, CT476828.4, CT476828.6, CT476828.7, CT476828.8, CT476828.9,
CT47A10, CT47A2, CT47A3, CT47A4, CT47A5, CT47A8, CT47A9, CTB-23I7.2, CTC-258N23.3, CTC-394G3.2, CTC-550B14.10, CTD-2031P19.4, CTD-2054H24.1, CTD-2057D4.2, CTD-2060F24.1, CTD-2132H18.3, CTD-2194M22.1, CTD-2230M5.1, CTD-2331H12.9, CTD-2358C21.2, CTD-2538G9.3, CTD-2616J11.15, CTD-3073N11.7, CTD-3216D2.4, CYCSP12
